# endomyocardial fibrosis

Organism: Homo sapiens
Source: Alliance of Genome Resources disease annotations
Evidence codes: IEA electronic annotation

A condition characterized by the thickening of the ventricular ENDOCARDIUM and subendocardium (MYOCARDIUM), seen mostly in children and young adults in the TROPICAL CLIMATE. The fibrous tissue extends from the apex toward and often involves the HEART VALVES causing restrictive blood flow into the respective ventricles (CARDIOMYOPATHY, RESTRICTIVE).

Associated genes (6):
- UTS2R (urotensin 2 receptor): implicated via orthology, IEA based on Uts2r (Rno)
- UTS2 (urotensin 2): marker via orthology, IEA based on Uts2 (Rno)
- ACE (angiotensin I converting enzyme): marker via orthology, IEA based on Ace (Rno)
- CCN2 (cellular communication network factor 2): marker via orthology, IEA based on Ccn2 (Rno)
- VWF (von Willebrand factor): marker via orthology, IEA based on Vwf (Rno)
- CCL2 (C-C motif chemokine ligand 2): marker via orthology, IEA based on Ccl2 (Rno)

Identifier: DOID:12932
Synonyms: African endomyocardial fibrosis; Becker's disease; Endomyocardial Fibroses; endomyocardial sclerosis; obscure African cardiomyopathy
Parent terms: is a cardiomyopathy; is a restrictive cardiomyopathy
